Organism: Homo sapiens
Source: miEAA, NPInter mature

microRNAs (16):
hsa-miR-150-3p, hsa-miR-218-1-3p, hsa-miR-339-5p, hsa-miR-9-3p, hsa-miR-877-3p, hsa-miR-452-3p, hsa-miR-4323, hsa-miR-19b-1-5p, hsa-miR-16-1-3p, hsa-miR-1266-5p, hsa-miR-1229-3p, hsa-miR-450b-3p, hsa-miR-769-3p, hsa-miR-3202, hsa-miR-19a-3p, hsa-miR-760

microRNA set: OTUD7B
